Organism: Homo sapiens
Source: Probes & Drugs

Targets (4):
- S1PR1 (sphingosine-1-phosphate receptor 1): antagonist; biochemical pActivity 7.86; cellular pActivity 7.24
- S1PR3 (sphingosine-1-phosphate receptor 3): antagonist; biochemical pActivity 5.93; cellular pActivity 6.35
- S1PR4 (sphingosine-1-phosphate receptor 4): cellular pActivity 6.3
- S1PR5 (sphingosine-1-phosphate receptor 5): cellular pActivity 7.28

Compound: VPC 23019
